Renal Tubular Acidosis
Homo sapiens, Enrichr library GeDiPNet 2023

Set type: genes associated with a disease
Resource: http://gedipnet.bicnirrh.res.in/

Genes (13):
ALDOB, ATP6V0A4, ATP6V1B1, CA2, CYP11B2, FBN1, FOXI1, GATA3, OCRL, PC, SLC4A1, SLC4A4, UQCC2
